Organism: Mus musculus
Source: miEAA, GO Annotations indirect mature

microRNAs (1):
- mmu-miR-17-5p

microRNA set: 3-hydroxy-2-methylbutyryl-CoA dehydrogenase activity (GO:0047015)
